Organism: Homo sapiens
Source: Harmonizome dataset HMDB Metabolites of Enzymes
Set type: metabolite
Association: protein-metabolite associations by manual literature curation
Measurement: association by literature curation

Genes (77):
- ATP8B4 (ATPase phospholipid transporting 8B4 (putative))
- PITPNA (phosphatidylinositol transfer protein alpha)
- PLA2G6 (phospholipase A2 group VI)
- ATP9A (ATPase phospholipid transporting 9A)
- PLD4 (phospholipase D family member 4)
- PLA2G4F (phospholipase A2 group IVF)
- ABCB4 (ATP binding cassette subfamily B member 4)
- PITPNB (phosphatidylinositol transfer protein beta)
- BDH1 (3-hydroxybutyrate dehydrogenase 1)
- LPCAT2 (lysophosphatidylcholine acyltransferase 2)
- PLA2G2E (phospholipase A2 group IIE)
- PEBP4 (phosphatidylethanolamine binding protein 4)
- PLD6 (phospholipase D family member 6)
- CEPT1 (choline/ethanolamine phosphotransferase 1)
- PLD3 (phospholipase D family member 3)
- PLSCR4 (phospholipid scramblase 4)
- ATP11A (ATPase phospholipid transporting 11A)
- PLB1 (phospholipase B1)
- LCAT (lecithin-cholesterol acyltransferase)
- LRAT (lecithin retinol acyltransferase)
- PEBP1 (phosphatidylethanolamine binding protein 1)
- PLA2G2F (phospholipase A2 group IIF)
- PLA2G2A (phospholipase A2 group IIA)
- PLA2G10 (phospholipase A2 group X)
- LPCAT1 (lysophosphatidylcholine acyltransferase 1)
- PLA2G4A (phospholipase A2 group IVA)
- PLA2G12A (phospholipase A2 group XIIA)
- APOA5 (apolipoprotein A5)
- PITPNM2 (phosphatidylinositol transfer protein membrane associated 2)
- ATP10A (ATPase phospholipid transporting 10A (putative))
- PLA2G2C (phospholipase A2 group IIC)
- PLA2G4C (phospholipase A2 group IVC)
- PLSCR2 (phospholipid scramblase 2)
- ATP10D (ATPase phospholipid transporting 10D (putative))
- CHKA (choline kinase alpha)
- PLSCR1 (phospholipid scramblase 1)
- PLSCR3 (phospholipid scramblase 3)
- ATP8B3 (ATPase phospholipid transporting 8B3)
- ARFGAP1 (ARF GTPase activating protein 1)
- PLTP (phospholipid transfer protein)
- PLA2G4E (phospholipase A2 group IVE)
- PLA2G3 (phospholipase A2 group III)
- PLA2G4D (phospholipase A2 group IVD)
- PLA2G2D (phospholipase A2 group IID)
- PLCD3 (phospholipase C delta 3)
- ATP10B (ATPase phospholipid transporting 10B (putative))
- SGMS2 (sphingomyelin synthase 2)
- PEMT (phosphatidylethanolamine N-methyltransferase)
- ATP8A1 (ATPase phospholipid transporting 8A1)
- PLA2G15 (phospholipase A2 group XV)
- ATP11C (ATPase phospholipid transporting 11C (ATP11C blood group))
- SCGB1A1 (secretoglobin family 1A member 1)
- PCYT1A (phosphate cytidylyltransferase 1A, choline)
- PLA2G4B (phospholipase A2 group IVB)
- MOGAT2 (monoacylglycerol O-acyltransferase 2)
- PCYT1B (phosphate cytidylyltransferase 1B, choline)
- PCTP (phosphatidylcholine transfer protein)
- LYPLA2 (lysophospholipase 2)
- SGMS1 (sphingomyelin synthase 1)
- PITPNM3 (PITPNM family member 3)
- PLA2G1B (phospholipase A2 group IB)
- CHPT1 (choline phosphotransferase 1)
- ATP11B (ATPase phospholipid transporting 11B (putative))
- PNPLA6 (patatin like domain 6, lysophospholipase)
- LPCAT3 (lysophosphatidylcholine acyltransferase 3)
- PLA2G12B (phospholipase A2 group XIIB)
- LYPLA1 (lysophospholipase 1)
- PITPNM1 (phosphatidylinositol transfer protein membrane associated 1)
- PLA2G5 (phospholipase A2 group V)
- ATP8B2 (ATPase phospholipid transporting 8B2)
- ATP8A2 (ATPase phospholipid transporting 8A2)
- PLSCR5 (phospholipid scramblase family member 5)
- CLC (Charcot-Leyden crystal galectin)
- PLD2 (phospholipase D2)
- ATP8B1 (ATPase phospholipid transporting 8B1)
- PLD1 (phospholipase D1)
- PTDSS1 (phosphatidylserine synthase 1)

Gene set: PC(16:0/18:2(9Z,12Z))
Link: http://www.hmdb.ca/metabolites/HMDB07973
